MP_ABNORMAL_FEMALE_REPRODUCTIVE_GLAND_MORPHOLOGY
Mus musculus, MSigDB 2026.2.Mm, Mammalian Phenotype Ontology

any structural anomaly of any sex gland that is part of the female reproductive system

Exact source: MP:0013324

Members (456):
Tnfaip6, Ifng, Sulf2, Sohlh1, Osr1, Ythdc2, Comt, Pbx3, Sirt1, Bax, Gabrb1, Syce3, Gja1, Tmco1, Acox1, Cand1, Olfm1, Fancc, Ptger2, Acvr2a, Ubb, Cpeb3, Stra8, Lats1, Shank1,
Lif, Tex12, Cenpb, Tmc7, Spdya, Msh4, Bcl2l1, Pdss1, Akt2, Figla, Oas1d, Mcmdc2, Maf, Ntrk2, Pth2, Hsf2bp, Terb2, Ash1l, Sec61b, Lamtor1, Kcnh8, Serac1, Wt1, Cyp19a1, Gdnf,
Acsl4, Zfp296, Tmem8b, Bmpr1b, Ankrd31, Kash5, Asah1, Gnrhr, Sod1, Lhcgr, Il2rg, Ptx3, Atr, Wnt4, Ranbp9, Wwox, Sun1, Esr1, Zcwpw1, Esr2, Sugp1, Ccs, Ptk2b, Rbm22, Syce2,
Entr1, Aspm, Prop1, Ch25h, Or1e1c, Pin1, Cdh5, Afp, Otx1, Pdcd4, Col10a1, Top6bl, Patl2, Drd2, Prdm9, Foxc1, Fancg, Efna5, Nemp1, Edn2, Pabpc1l, Gadd45g, Fancm, Lhb, Meiob,
Terb1, Lepr, Plcb1, Xpo5, Gna15, Galp, E330023G01Rik, Hcst, Hoxd13, Ntmt1, 1700034E13Rik, Irs2, Ddx24, Pappa, Wnt7a, Abhd2, Fos, Cyp11b1, Tgfbr3l, Hmmr, Nhlh2, Fsd2, Zswim7, Mks1, Lrrc8a,
Gnpat, Tyk2, Exo1, Vgf, Sycp1, Slitrk2, Naa10, Mcm9, Npr2, Nr1h3, Tyrobp, Aqp8, Hsf2, Ppp4r3b, Nr2c2, Rec114, Hmga2, Adamtsl3, Zmynd11, Uchl1, Efcab5, Taf4b, Cobll1, Zglp1, Sycp2l,
Spidr, Npc1, Herc2, Hfm1, Itgb7, Six6, Ccnd2, Hsd17b1, Fmo3, Nr2f2, Atm, Safb, Ezhip, Ak7, Slx4, Zfx, Selenbp1, Mei4, Nr0b1, Sry, Prl7d1, Cdk4, Vrk1, Galt, Fancf,
Clpp, Spata46, Cbx2, Mical2, Crabp1, Mllt10, Tet1, Ptpn6, Zcchc8, Adrm1, Gpr149, Adamts1, Men1, Midn, Gja4, Sfrp4, Tiparp, Foxn1, Csf2, Ddr2, Mlh1, Cpeb1, Gclm, Ggt1, Dazap1,
Inhba, Sh3pxd2a, Calcrl, Alas1, Trp63, B9d2, Ddx20, Abca1, Postn, Bmi1, Ret, Tial1, Tbpl2, Pja1, Csf1, Parva, Dmc1, 1700028K03Rik, Fshr, Meioc, Foxl2, Gnptab, Ybx2, Bcl2, Nos1,
Inha, Pgr, Spo11, Lhx8, Kl, Cnot7, Spz1, Lhx1, Trim37, Cftr, Bmp5, Ambp, Ahr, Atp11b, Magel2, Pebp1, Cav1, Morc2a, Zc3h12b, Hoxa11, Notum, Dhx8, Kit, Mst1r, Mos,
Fads2, Gdf9, Gmnc, Sh2b1, Becn1, Il11ra1, Mex3b, Cep55, Lin28a, Fancd2, Tm9sf5, Agpat1, Cables1, Rfwd3, Coro1c, Chic2, Foxr1, Sohlh2, Rspo2, Gli3, Zc3hc1, Prl8a2, Chst8, Gls2, Ube3a,
Mark2, Btg1, Fbn1, Lep, Cacna2d2, Unc5cl, Nsmf, Mir505, Helq, Syce1, Fmr1, Slc30a4, C1qtnf1, Nfe2l2, Prlr, Dazl, Grem2, Cbs, Brca2, Sox3, Rab39b, Nol3, Sox17, Pde11a, Pcyt1b,
Arhgap10, Cep250, Nnmt, Smpd3, Cdkn1b, Cdkn1c, Casp2, Zp1, Dlg1, Zp3, Bmp15, Elavl2, Smad3, Foxo3, Dmrta1, Tmem74, Nbn, Il17ra, Timp1, Spata22, Erlin1, Tac2, Mcph1, Nlrp2, Fhl2,
Kitl, Cbfa2t2, Thoc6, Msh5, Chst3, Wrn, Cav3, Vdr, Mrgprb2, Fanca, Brca1, Cdk6, Mcm8, Fancl, Cga, Antxr1, Ptgs2, Gab3, Wdr11, Scai, Tph2, Bnc1, Meiosin, Trip13, Swsap1,
Dele1, Clcnkb, Fhip1b, Tcf21, Stk35, Il15, Nobox, Lipc, Rnf111, Ebf2, Immp2l, Camk4, Kif18a, Cfap53, Dnd1, Gnrh1, Rnf135, Brip1, Kiss1r, Faap20, Adnp2, Apc, Ewsr1, Lfng, Morc2b,
Nr5a1, Cdk2, Hoxa5, Lrrc38, Pcsk6, Mad2l2, Casp3, Cyp27b1, Ifngr1, Arid5b, Igf2r, 4930447C04Rik, Ptgs1, Scaper, Polr3h, Egr1, Fzd1, Rnaseh2a, Lef1, Crtc1, Tom1l2, Psmc3ip, Fshb, Adm, Rad50,
Star, Gas2, Fat3, Esrp1, Gabrg2, Crybb2, Poc5, Tmprss6, Atp10a, Amh, Rnase6, Fst, Nupr1, Il17rc, Tbl1xr1, Adm2, Ccnb1ip1, Mfng, Psen1, Aqp4, Ube2j2, Lhx9, Gata2, Emx2, Zp2,
Rec8, Disp3, Tnfaip3, Rad21l, Trp73, Il33, Fzd4, Cacnb4, Cebpb, Ghr, Rad51c, Prokr2, Thumpd1, Rspo1, Spred3, Gata4, Slc2a5, Eef2k, Kpna1, Faap100, Smc1b, Spred1, Scml2, Prkaa1, Nanos3,
Nos3, Sgpl1, Redic1, Hpgd, Gata5, Brme1
